Phenotype: third segment of antenna
Species: Drosophila melanogaster
Database: FlyBase phenotype annotations (phenotypic class, or the anatomical structure affected)
Description: Largest segment of the antenna. It is bulbous, light grey in color and it bears numerous hairs and sensilla, including trichoid, basiconic, intermediate and coeloconic sensilla. It has an articulated joint with the second segment of the antenna. It contains the sacculus.
Identifier: FBbt:00004515
Synonyms: antennal segment 3; funiculus
Parent terms: is a segment of antenna
Child terms with annotated genes: antennal segment 3 sense organ (23)

Genes whose perturbation gives this phenotype (25):
- ato (atonal): ato<1> PMID:12203727
- Antp (Antennapedia): Antp<hs.PZ> PMID:7781907; Antp<hs.PHTA> PMID:9449463; Antp<Ns-rvC3> (ectopic, somatic clone) PMID:15013806
- lz (lozenge): lz<b> PMID:8295076; lz<r1> PMID:8675007; lz<L> PMID:8295076; 27 more
- ss (spineless): ss<a> (distal) PMID:12571108; ss<aC3> (distal) PMID:6821249; ss<aP88> PMID:6821249
- tgo (tango): tgo<5> (distal, somatic clone) PMID:10433921; tgo<1> (distal, somatic clone) PMID:10433921
- en (engrailed): en<1> PMID:6413277
- exd (extradenticle): exd<1> (somatic clone) PMID:8582279; exd<1> PMID:8582279
- dan (distal antenna): dan<ems3> PMID:12571108
- sc (scute): sc<hs.PR> PMID:9043085
- dpp (decapentaplegic): dpp<d2> PMID:6804094; dpp<hr27> PMID:6804094; dpp<hr4> PMID:6804094; 1 more
- fj (four-jointed): fj<unspecified>
- Osi23 (Osiris 23): Osi23<3> (adult stage) PMID:38652268; Osi23<8> (adult stage) PMID:38652268
- obk (obake): obk<1> (increased number) PMID:11806638
- Dll (Distal-less): Dll<3> PMID:28305467; Dll<3> PMID:10603339; Dll<17> PMID:10603339; 5 more
- mxc (multi sex combs): mxc<SO> PMID:9691040; mxc<22a-6> PMID:9691040
- ey (eyeless): ey<JD> PMID:12490563
- smo (smoothened): smo<3> (somatic clone) PMID:17224402
- danr (distal antenna-related): danr<ex35> PMID:12571108
- Antp::Scr: Antp::Scr<G24> PMID:1976044; Antp::Scr<G21> PMID:1976044; Antp::Scr<G20.hs> PMID:1976044
- pb (proboscipedia): pb<hs.PB> PMID:7882980; pb<hs.PB> PMID:9178011; pb<Rev3.HSPB> PMID:9215898
- hth (homothorax): hth<P1-K6-1> (somatic clone) PMID:9450936
- Abd-B (Abdominal B): Abd-B<unspecified> (cell autonomous, ectopic, somatic clone) PMID:11152632; Abd-B<r.hs> PMID:8105875; Abd-B<m.hs> PMID:8105875
- crm (cramped): crm<7> PMID:4631596; crm<5> PMID:4624778; crm<7> PMID:4624778; 1 more
- ac (achaete): ac<Hw-1> PMID:9043085
- Lim1 (LIM homeobox 1): Lim1<R2.3> PMID:11076760; Lim1<E9> (somatic clone - tissue specific) PMID:38957438

Further genes annotated to more specific terms (20):
Amt, slo, Klp64D, ana3, Orco, ham, shi, Snmp1, Klp68D, Or67d, amos, rn, N, rst, Kap3, Or83c, lush, Ir8a, pdm3, sbb
